Organism: Saccharomyces cerevisiae
Source: YeastEnrichr library KEGG 2019
Set type: genes taking part in a curated pathway

Genes (28):
CDC21, CDC8, CDD1, CPA1, CPA2, DAS2, DCD1, DUT1, FCY1, FUR1, PNP1, RNR1, RNR2, RNR3, RNR4, URA1, URA10, URA2, URA3, URA4, URA5, URA6, URA7, URA8, URH1,
URK1, YND1, YNK1

Gene set: Pyrimidine metabolism
